Organism: Homo sapiens
Source: miEAA, miRPathDB GO Biological process mature

microRNAs (1):
hsa-miR-138-5p

microRNA set: triglyceride catabolic process
